Organism: Macaca mulatta
Source: Gene Ontology annotations
Aspect: biological process
Evidence codes: IEA electronic annotation; ISS sequence or structural similarity

Genes annotated directly (3):
- TBX20 (T-box transcription factor 20): involved in, IEA
- TGFB1 (transforming growth factor beta 1): involved in, IEA
- SOX9 (SRY-box transcription factor 9): involved in, ISS

Further genes annotated to more specific terms (34):
ACVR1 ADAMTS19 ADAMTS5 BMP4 BMPR1A BMPR2 DCHS1 DLL4 EFNA1 ELN EMILIN1 GATA3 GATA4 GATA5 GJA5 HEY2 HEYL JAG1 NOTCH1 NOTCH2 RB1 RHOA SLIT2 SLIT3 SMAD2
SMAD6 SNAI1 SNAI2 SOX4 STRA6 TGFB2 TGFBR2 TIE1 ZFPM1

GO term: heart valve morphogenesis
The process in which the structure of a heart valve is generated and organized.
Identifier: GO:0003179
Parent terms: is a anatomical structure morphogenesis; part of heart valve development
Child terms with annotated genes: aortic valve morphogenesis (25); atrioventricular valve morphogenesis (16); coronary sinus valve morphogenesis (1); pulmonary valve morphogenesis (15); heart valve formation (8)
